MP:0004592 small mandible
Mus musculus, Enrichr library MGI Mammalian Phenotype 2017

Set type: genes associated with a phenotype

Genes (18):
Dlx6 Gja1 Gli2 Hand2 Ift27 Irf6 Mmp14 Mnt Nfic Otx2 Pax9 Pgap1 Pitx1 Prdm16 Rspo2 Tcof1 TP63 Wdr19
